Compound: PD235477
Species: Homo sapiens
Database: Probes & Drugs

Targets (4):
- FGFR1 (fibroblast growth factor receptor 1): biochemical pActivity 8.87
- FGFR2 (fibroblast growth factor receptor 2): covalent; biochemical pActivity 7.54
- FGFR4 (fibroblast growth factor receptor 4): biochemical pActivity 8.52
- KDR (kinase insert domain receptor): biochemical pActivity 5.83
